# amn

Organism: Homo sapiens
Source: Harmonizome dataset GeneRIF Biological Term Annotations
Set type: biological term
Association: gene-biological term associations from literature-supported statements describing functions of genes
Measurement: association by literature curation

amnion associated transmembrane protein. The protein encoded by this gene is a type I transmembrane protein. It is thought to modulate bone morphogenetic protein (BMP) receptor function by serving as an accessory or coreceptor, and thus facilitates or hinders BMP binding. It is known that the mouse AMN gene is expressed in the extraembryonic visceral endoderm layer during gastrulation, but it is found to be mutated in amnionless mouse. The encoded protein has sequence similarity to short gastrulation (Sog) and procollagen IIA proteins in Drosophila. [provided by RefSeq, Jul 2008] (NCBI Entrez Gene Database, 81693)

Genes (4):
AMN CBLIF CUBN PRKAA1
